Disease: combined oxidative phosphorylation deficiency 36
Species: Mus musculus
Database: Alliance of Genome Resources disease annotations
Description: A combined oxidative phosphorylation deficiency that has material basis in homozygous or compound heterozygous mutation in the MRPS2 gene on chromosome 9q34.3.
Identifier: DOID:0111482
Synonyms: COXPD36; MRPS2-RELATED CONDITION
Parent terms: is a autosomal recessive disease; is a combined oxidative phosphorylation deficiency
Evidence codes: IEA electronic annotation

Associated genes (1):
- Mrps2 (mitochondrial ribosomal protein S2): implicated via orthology, IEA based on MRPS2 (Hsa)
